# nucleotide-sugar biosynthetic process

Organism: Homo sapiens
Source: Harmonizome dataset GO Biological Process Annotations
Set type: biological process
Association: gene-biological process associations from curated gene annotations
Measurement: association by literature curation

The chemical reactions and pathways resulting in the formation of nucleotide-sugars, any nucleotide in which the distal phosphoric residue of a nucleoside 5'-diphosphate is in glycosidic linkage with a monosaccharide or monosaccharide derivative. (Gene Ontology, GO_0009226)

Genes (16):
GMPPB, GMDS, GNPNAT1, PMM1, UGDH, MPI, SLC35D1, UGP2, PGM3, GMPPA, GFPT2, GFUS, PMM2, UXS1, GFPT1, UAP1

Link: http://amigo.geneontology.org/amigo/term/GO:0009226
